Relations of Homo sapiens AMY1B in curated interaction databases, through Pathway Commons

AMY1B interacts with ABCA8 (BioGRID) [PMID 33961781]; ACTR8 (IntAct/BioGRID) [PMID 26186194, 28514442]; AKAP1 (BioGRID/HPRD) [PMID 12414807]; AKAP8 (BioGRID/HPRD) [PMID 12414807]; AKNAD1 (BioGRID) [PMID 33961781]; AMY2B (BioGRID) [PMID 33961781]; ARAF (IntAct/BioGRID) [PMID 32707033]; ARMCX3 (BioGRID) [PMID 33961781]; ASCC2 (BioGRID) [PMID 33961781]; AXL (IntAct/BioGRID) [PMID 32707033]; B3GALNT1 (IntAct/BioGRID) [PMID 26186194, 28514442, 33961781]; BAK1 (BioGRID) [PMID 33961781]; BTBD1 (BioGRID) [PMID 33961781]; C10orf53 (BioGRID) [PMID 33961781]; CACUL1 (BioGRID) [PMID 33961781]; CAMK1D (IntAct/BioGRID) [PMID 26186194, 28514442]; CCDC174 (BioGRID) [PMID 33961781]; CCRL2 (IntAct/BioGRID) [PMID 26186194, 28514442]; CDC7 (IntAct/BioGRID) [PMID 32707033]; CDK2AP1 (IntAct/BioGRID) [PMID 17353931]; CDKL3 (IntAct/BioGRID) [PMID 32707033]; CFB (BioGRID) [PMID 33961781]; CMKLR1 (BioGRID) [PMID 33961781]; COG2 (BioGRID) [PMID 33961781]; COMMD1 (BioGRID) [PMID 33961781].
AMY1B interacts with CORO1C (BioGRID) [PMID 33961781]; DAZ2 (BioGRID) [PMID 33961781]; DDX17 (IntAct/BioGRID) [PMID 28514442, 33961781]; DNAH17 (BioGRID) [PMID 33961781]; DUSP4 (IntAct/BioGRID) [PMID 31980649]; E2F6 (IntAct/BioGRID) [PMID 27705803]; ECE2 (BioGRID) [PMID 33961781]; EEF1AKMT4 (BioGRID) [PMID 33961781]; EEF1AKMT4-ECE2 (BioGRID) [PMID 33961781]; FAM24B (BioGRID) [PMID 33961781]; FKBP5 (BioGRID) [PMID 33961781]; FNBP4 (BioGRID) [PMID 33961781]; FNDC5 (BioGRID) [PMID 33961781]; FOXN4 (IntAct/BioGRID) [PMID 28514442, 33961781]; FOXO1 (BioGRID) [PMID 36964488]; FRMD1 (IntAct/BioGRID) [PMID 28514442, 33961781]; GKN1 (IntAct/BioGRID) [PMID 28514442, 33961781]; GTF2B (IntAct/BioGRID) [PMID 26186194, 28514442, 33961781]; GYG1 (BioGRID) [PMID 33961781]; GYG2 (BioGRID) [PMID 33961781]; GYS1 (BioGRID) [PMID 33961781]; HBQ1 (BioGRID) [PMID 33961781]; HINT2 (BioGRID) [PMID 33961781]; HTN3 (BioGRID) [PMID 26544073]; JAK2 (BioGRID) [PMID 33961781].
AMY1B interacts with KIR2DS2 (IntAct/BioGRID) [PMID 26186194, 28514442]; KLF15 (BioGRID) [PMID 33961781]; KLHL22 (BioGRID) [PMID 33961781]; LYPD6B (BioGRID) [PMID 33961781]; MAB21L1 (IntAct/BioGRID) [PMID 26186194, 28514442]; MAGED2 (BioGRID) [PMID 33961781]; MAP3K13 (IntAct/BioGRID) [PMID 32707033]; MAPK12 (IntAct/BioGRID) [PMID 32707033]; MTCH2 (BioGRID) [PMID 33961781]; MUC5B (BioGRID) [PMID 9109822]; MUC7 (IntAct/HPRD) [PMID 16203048]; MYL2 (BioGRID) [PMID 33961781]; NPB (IntAct/BioGRID) [PMID 28514442, 33961781]; NTNG1 (BioGRID) [PMID 33961781]; OMP (BioGRID) [PMID 33961781]; OXSR1 (IntAct/BioGRID) [PMID 32707033]; P2RX2 (BioGRID) [PMID 33961781]; PABPN1L (BioGRID) [PMID 33961781]; PIM1 (BioGRID) [PMID 33961781]; PLEKHG6 (IntAct/BioGRID) [PMID 28514442, 33961781]; PLEKHO1 (BioGRID) [PMID 33961781]; PLK4 (IntAct/BioGRID) [PMID 24981860]; PMPCB (IntAct/BioGRID) [PMID 26186194, 28514442, 33961781]; PRKAB2 (BioGRID) [PMID 31900314]; PRKAR2B (IntAct/BioGRID) [PMID 26186194, 28514442, 33961781].
AMY1B interacts with PRKCE (BioGRID) [PMID 33961781]; PRKN (BioGRID) [PMID 35256949]; PRSS45P (BioGRID) [PMID 33961781]; RASSF6 (IntAct/BioGRID) [PMID 24366813]; RCAN1 (IntAct/BioGRID) [PMID 28514442, 33961781]; RCAN2 (IntAct/BioGRID) [PMID 26186194, 28514442, 33961781]; RHOBTB1 (IntAct/BioGRID) [PMID 28514442, 33961781]; RING1 (BioGRID) [PMID 33961781]; RIPK3 (IntAct/BioGRID) [PMID 26186194, 28514442, 33961781]; RPS6KA4 (IntAct/BioGRID) [PMID 32707033]; SCAMP2 (BioGRID) [PMID 33961781]; SLC39A3 (BioGRID) [PMID 33961781]; SMARCB1 (IntAct/BioGRID) [PMID 24981860]; SMYD3 (IntAct/BioGRID) [PMID 24981860]; SNW1 (BioGRID) [PMID 33961781]; SOD2 (IntAct) [PMID 17353931]; SRRT (BioGRID) [PMID 33961781]; ST3GAL5 (BioGRID) [PMID 33961781]; STARD3NL (BioGRID) [PMID 33961781]; STBD1 (IntAct/BioGRID) [PMID 26186194, 28514442]; STK11 (BioGRID) [PMID 33961781]; STRADA (IntAct/BioGRID) [PMID 32707033]; TIMM10 (BioGRID) [PMID 33961781]; TNFRSF19 (IntAct/BioGRID) [PMID 28514442, 33961781]; TNIP1 (BioGRID) [PMID 36898370].
AMY1B interacts with TRAPPC12 (IntAct/BioGRID) [PMID 26186194, 28514442, 33961781]; TSFM (IntAct/BioGRID) [PMID 28514442, 33961781]; TTL (BioGRID) [PMID 33961781]; UBL7 (IntAct/BioGRID) [PMID 26186194, 28514442, 33961781]; UBXN4 (BioGRID) [PMID 33961781]; UCP2 (IntAct/BioGRID) [PMID 26186194, 28514442, 33961781]; VAPA (BioGRID) [PMID 33961781]; VASH1 (IntAct/BioGRID) [PMID 28514442]; WDR6 (IntAct/BioGRID) [PMID 28514442, 33961781]; ZBBX (IntAct/BioGRID) [PMID 28514442, 33961781]; ZNF154 (BioGRID) [PMID 33961781]; ZNF321P (BioGRID) [PMID 33961781]; ZWINT (BioGRID) [PMID 33961781].